Organism: Homo sapiens
Source: miEAA, miRTarBase mature

microRNAs (33):
hsa-miR-1-3p, hsa-miR-100-5p, hsa-miR-138-1-3p, hsa-miR-141-3p, hsa-miR-155-5p, hsa-miR-18a-3p, hsa-miR-200a-3p, hsa-miR-26b-5p, hsa-miR-29b-1-5p, hsa-miR-30a-5p, hsa-miR-30b-5p, hsa-miR-30c-5p, hsa-miR-30d-5p, hsa-miR-30e-5p, hsa-miR-31-5p, hsa-miR-3134, hsa-miR-3145-3p, hsa-miR-323b-5p, hsa-miR-3614-3p, hsa-miR-379-3p, hsa-miR-380-3p, hsa-miR-3924, hsa-miR-410-5p, hsa-miR-411-3p, hsa-miR-4495,
hsa-miR-4534, hsa-miR-494-5p, hsa-miR-548av-3p, hsa-miR-548g-3p, hsa-miR-5571-5p, hsa-miR-570-3p, hsa-miR-6715b-3p, hsa-miR-8082

microRNA set: GNA13
